microRNA set: 1-alpha,25-dihydroxyvitamin D3 23-hydroxylase activity (GO:0062181)
Species: Rattus norvegicus
Database: miEAA, GO Annotations indirect mature

microRNAs (1):
- rno-miR-125b-5p
